GO term: embryonic body morphogenesis
Species: Rattus norvegicus
Database: Gene Ontology annotations
Description: The process in which the anatomical structures of the embryonic soma are generated and organized.
Identifier: GO:0010172
Parent terms: is a body morphogenesis; is a embryonic morphogenesis
Aspect: biological process
Evidence codes: IEA electronic annotation; ISO sequence orthology; ISS sequence or structural similarity

Genes annotated directly (5):
- Fuz (fuzzy planar cell polarity protein): involved in, ISS; ISO
- Grem2 (gremlin 2, DAN family BMP antagonist): involved in, IEA; ISO
- Ift122 (intraflagellar transport 122): involved in, ISO
- Ofd1 (Ofd1 centriole and centriolar satellite protein): involved in, ISO
- Zfp281 (zinc finger protein 281): involved in, ISO

Genes annotated directly: acts upstream of or within, ISO (5):
- Cdon (cell adhesion associated, oncogene regulated)
- Gatad2a (GATA zinc finger domain containing 2A)
- Mab21l2 (mab-21 like 2)
- Nckap1 (NCK-associated protein 1)
- Tfap2a (transcription factor AP-2 alpha)
